# G protein-coupled acetylcholine receptor activity

Organism: Gallus gallus
Source: Gene Ontology annotations
Aspect: molecular function
Evidence codes: IBA biological aspect of ancestor; IEA electronic annotation; ISS sequence or structural similarity; NAS non-traceable author statement

Combining with acetylcholine and transmitting the signal across the membrane by activating an associated G-protein; promotes the exchange of GDP for GTP on the alpha subunit of a heterotrimeric G-protein complex.

Genes annotated directly (5):
- CHRM2 (cholinergic receptor muscarinic 2): enables, IEA; ISS; IBA
- CHRM3 (cholinergic receptor muscarinic 3): enables, IEA
- CHRM4 (cholinergic receptor muscarinic 4): enables, NAS PMID:2154460; IEA; IBA
- CHRM5 (cholinergic receptor muscarinic 5): enables, IEA; IBA
- LOC427545 (histamine H3 receptor): enables, IBA

Identifier: GO:0016907
Synonyms: acetylcholine receptor activity, G-protein coupled; G protein coupled acetylcholine receptor activity; G-protein coupled acetylcholine receptor activity; metabotropic acetylcholine receptor activity; muscarinic acetylcholine receptor activity
Parent terms: is a G protein-coupled amine receptor activity; is a acetylcholine receptor activity; is a G protein-coupled neurotransmitter receptor activity
